Set: Exudative Retinopathy
Species: Homo sapiens
Database: Harmonizome dataset DisGeNET Gene-Disease Associations
Link: https://www.disgenet.org/browser/0/1/0/C0154832
Set type: disease
Association: gene-disease associations curated from genetic association studies
Measurement: genetic association by data aggregation from genome-wide association and other genetic association studies

Genes (20):
ATM CASK CCL2 CRB1 CTC1 FZD4 IL1B IL6 KDR LRP5 NDP PAX6 PCDH12 PLXNA2 PRSS23 RCBTB1 RHO TERT TINF2 VEGFA
